Disease: arrhythmogenic right ventricular dysplasia 14
Species: Mus musculus
Database: Alliance of Genome Resources disease annotations
Description: An arrhythmogenic right ventricular dysplasia that characterized by palpitations, chest pain, and presyncope and that has material basis in heterozygous mutation in the CDH2 gene on chromosome 18q12.
Identifier: DOID:0080959
Synonyms: arrhythmogenic right ventricular cardiomyopathy 14; ARVC14; ARVD14; familial arrhythmogenic right ventricular dysplasia 14
Parent terms: is a arrhythmogenic right ventricular cardiomyopathy; is a autosomal dominant disease
Evidence codes: IEA electronic annotation

Associated genes (1):
- Cdh2 (cadherin 2): implicated via orthology, IEA based on CDH2 (Hsa)
